Pteropus hypomelanus: curated Gene Ontology annotations
Source: UniProt-GOA
Evidence codes: ISS sequence or structural similarity

DNA damage response (biological process, GO:0006974)
- MYC (Myc proto-oncogene protein): involved in, ISS

G1/S transition of mitotic cell cycle (biological process, GO:0000082)
- MYC: involved in, ISS

MAPK cascade (biological process, GO:0000165)
- MYC: involved in, ISS

chromatin remodeling (biological process, GO:0006338)
- MYC: involved in, ISS

chromosome organization (biological process, GO:0051276)
- MYC: involved in, ISS

intracellular iron ion homeostasis (biological process, GO:0006879)
- MYC: involved in, ISS

negative regulation of cell division (biological process, GO:0051782)
- MYC: involved in, ISS

negative regulation of monocyte differentiation (biological process, GO:0045656)
- MYC: involved in, ISS

positive regulation of DNA-templated transcription (biological process, GO:0045893)
- MYC: involved in, ISS

positive regulation of epithelial cell proliferation (biological process, GO:0050679)
- MYC: involved in, ISS

positive regulation of fibroblast proliferation (biological process, GO:0048146)
- MYC: involved in, ISS

positive regulation of transcription by RNA polymerase II (biological process, GO:0045944)
- MYC: involved in, ISS

rRNA metabolic process (biological process, GO:0016072)
- MYC: acts upstream of, ISS

regulation of DNA-templated transcription (biological process, GO:0006355)
- MYC: involved in, ISS

regulation of somatic stem cell population maintenance (biological process, GO:1904672)
- MYC: involved in, ISS

regulation of telomere maintenance (biological process, GO:0032204)
- MYC: involved in, ISS

DNA-binding transcription factor activity, RNA polymerase II-specific (molecular function, GO:0000981)
- MYC: enables, ISS

E-box binding (molecular function, GO:0070888)
- MYC: enables, ISS

protein-containing complex binding (molecular function, GO:0044877)
- MYC: enables, ISS

chromosome (cellular component, GO:0005694)
- MYC: located in, ISS

cytoplasm (cellular component, GO:0005737)
- MYC: located in, ISS

mitochondrial inner membrane (cellular component, GO:0005743)
- MT-CYB (Cytochrome b): located in, ISS

nucleolus (cellular component, GO:0005730)
- MYC: located in, ISS

nucleoplasm (cellular component, GO:0005654)
- MYC: located in, ISS

nucleus (cellular component, GO:0005634)
- MYC: located in, ISS
